Organism: Mus musculus
Source: Rat Genome Database disease ontology annotations
Evidence codes: IAGP association of genotype and phenotype; ISO sequence orthology

Genes annotated directly (1):
- Alpl (alkaline phosphatase, liver/bone/kidney): IAGP from MouseDO; ISO from CTD; ISO from OMIM; 1 more

Disease: adult hypophosphatasia
A hypophosphatasia that has material basis in a heterozygous or compound heterozygous mutation of the ALPL gene on chromosome 1p36.12.
Identifier: DOID:0110913
Synonyms: mild hypophosphatasia
Parent terms: is a hypophosphatasia
